BICR 78
Homo sapiens, Enrichr library DepMap WG CRISPR Screens Broad CellLines 2019

Set type: genes whose CRISPR knockout reduces the fitness of a cancer cell line
Resource: https://depmap.org/

Genes (376):
ABCA4, ABCB4, ABT1, ACLY, ACOT12, ACOXL, ACTG1, ACTL7A, ACTR5, ADAT3, AGAP2, AKTIP, ALG8, ANKRD23, ANKRD34A, ANP32E, AP1G2, ARHGEF7, ARID2, ARID3C, ARL5C, ARMC10, ARPC2, ATN1, ATP5F1A,
ATP5PB, ATP6V1E2, ATXN7L3, BIRC6, BLOC1S3, BRAT1, BRD2, BRI3, BRSK2, BTF3, C3orf38, CABIN1, CABP7, CACNA1S, CAPN11, CARD10, CARS2, CASC3, CCDC144A, CCDC144NL, CCDC30, CCSAP, CD1D, CDK12, CENPF,
CEP152, CEP68, CEP78, CHLSN, CHST10, CHST4, CIMIP6, CIRSR, CKS1B, CLPB, COA5, COL15A1, COX19, CRAMP1, CTBP2, CTDNEP1, CYP4F11, DARS2, DAXX, DBX2, DCAF6, DCPS, DENND2C, DHX29, DNAJA1,
DNAJC30, DNPEP, DOCK6, DOLPP1, DPM1, DPM3, DTX2, EAF1, EED, EFNA1, EFR3A, EGFR, EHBP1L1, EIF3K, EIF5AL1, ELOF1, ELP4, EML4, EPC2, ERBB2, ESRRA, EXT2, FAAP24, FADS2, FAHD2B,
FAM76B, FBXO11, FBXO41, FFAR2, FH, FLII, FOXD4L1, FOXL2, GAL3ST4, GATC, GDE1, GET4, GFM2, GFPT1, GGCX, GNAT3, GOLGA6L6, GOLGA8R, GPR161, GPR179, GPR45, GPR61, GPX2, GRHL2, GSC2,
GSTM2, GTF2F1, GTF2H2, GTF2I, GTF3C3, GTPBP10, H2AC18, H2BC10, H2BC15, H2BC21, H3C11, HAAO, HAX1, HEXIM1, HK2, HNRNPH3, HOXC5, HYI, IGFBP3, IGSF3, ILK, ING2, INO80C, IPPK, IRF2BP2,
IRX3, ISCA1, ITGB1, KCNA10, KCNG1, KCNK12, KCTD10, KIF20A, KLF7, KMT2D, KNTC1, KRT17, KRT6A, KRTAP15-1, KRTAP4-7, KRTAP5-9, KRTCAP2, LARP4, LENG1, LIG1, LIN7C, LINC02875, LMBR1L, LMNA, LRCH4,
LRRC3C, LRWD1, LUC7L2, MAEA, MEAF6, MED15, MED24, MED31, MEMO1, MEN1, MIMS1, MLLT6, MMP28, MOGS, MRM2, MRPL23, MRPL37, MRPL44, MRPL46, MRPS15, MRPS28, MSL1, MT2A, MTG1, MTMR4,
MZT2B, NAGLU, NARS2, NDUFA10, NDUFAF1, NDUFAF7, NDUFB7, NDUFB9, NDUFS8, NEK2, NEK9, NFU1, NIF3L1, NOA1, NPM3, NRARP, NSUN4, OLIG1, OPA1, OR3A3, OR4N2, OR7G3, OTUD3, OVCA2, OVOL2,
OXA1L, PAICS, PALB2, PARN, PAXIP1, PCED1B, PDCD6IP, PDZK1IP1, PEX1, PFAS, PFDN4, PHF2, PHKG1, PI4KB, PIGH, PIGM, PIGO, PIGS, PNISR, POC1A, POFUT2, POLG, POLR1G, POM121C, POTEH,
PPP1R35, PRCC, PRKAA2, PSAT1, PSMD9, PSME2, PSPC1, PSRC1, PTCD1, PTDSS1, PTGES2, PTTG1, PXN, PYGM, PYURF, RAB11A, RABL2A, RAD1, RAD50, RBM15, RBM18, RBX1, REXO2, RFFL, RGPD2,
RHEB, RIDA, RIF1, RNF115, RPIA, RPL13A, RPUSD3, RPUSD4, RRAGA, RRAGC, RTN2, SAP130, SAP25, SBNO2, SCN1B, SGCE, SIGMAR1, SKAP1, SLC25A28, SLC25A48, SLC35G6, SLC4A5, SLC71A1, SMARCA4, SMARCA5,
SMARCC1, SMURF1, SMURF2, SMYD5, SNAI2, SNAP29, SNAPIN, SNRPA, SNRPB2, SP1, SP8, SPDYE1, SPECC1L, ST7, STAMBP, STEAP2, STPG2, STRA13, STRN3, STT3B, SUDS3, SYNPO2L, SYPL2, TAF1A, TBC1D28,
TEAD3, TEPSIN, TFAP4, TFB1M, TFR2, TGOLN2, TIMM17A, TIPRL, TMC4, TMED10, TMEM11, TMEM127, TMEM183A, TMEM215, TNF, TNN, TNS3, TPST1, TRAF2, TRIP13, TRIP6, TRIR, TRIT1, TRMT61A, TRNAU1AP,
TRNP1, TRPV2, TUSC2, TXN2, TYW1B, UBE2S, UCHL5, UPF3A, USE1, VPS72, WARS2, WBP1L, WDFY3, WDR54, WHAMM, WWTR1, XRCC1, XYLT2, YME1L1, YTHDF2, ZC3H4, ZFP36L2, ZMYM6, ZNF593, ZNF727,
ZSWIM8
